Organism: Saccharomyces cerevisiae S288C
Source: Alliance of Genome Resources disease annotations
Evidence codes: IEA electronic annotation; ISS sequence or structural similarity

Associated genes (1):
- ALG1 (chitobiosyldiphosphodolichol beta-1,4 mannosyltransferase): implicated via orthology, IEA based on ALG1 (Hsa) | implicated, ISS based on ALG1 (Hsa) PMID:26931382

Disease: congenital disorder of glycosylation Ik
A congenital disorder of glycosylation I that is characterized by severe developmental and psychomotor delay, muscular hypotonia, intractable early-onset seizures, and microcephaly and has material basis in homozygous or compound heterozygous mutation in the gene encoding beta-1,4-mannosyltransferase on chromosome 16p13.
Identifier: DOID:0080563
Synonyms: ALG1-congenital disorder of glycosylation; ALG1-related condition; CDG1K; CDG Ik; CDGIk; congenital disorder of glycosylation 1k
Parent terms: is a congenital disorder of glycosylation type I; is a autosomal recessive disease
